Phenotype: viable (part 7 of 12)
Species: Saccharomyces cerevisiae S288C
Database: Saccharomyces Genome Database phenotype annotations
Description: The ability to grow under standard growth conditions. For S. cerevisiae, this means that visible colonies are formed from single cells on complete glucose medium (YPD) plates at 30 deg C under normal atmospheric conditions.
Identifier: APO:0000113
Parent terms: is a essentiality
Child terms with annotated genes: viable (doxorubicin) (1); viable (glucitol) (1); viable (calcium dichloride) (1)
Aspect: observable

Genes whose perturbation gives this phenotype, continued:
- HST2: null, classical genetics PMID:7498786; null, systematic mutation set PMID:12140549
- ATG38 (Atg38p): null, systematic mutation set PMID:12140549
- FMP32: null, systematic mutation set PMID:12140549
- RPL24A: null, systematic mutation set PMID:12140549
- SLM2: null, classical genetics PMID:17101780
- ELP6: null, systematic mutation set PMID:12140549
- CCE1: null, systematic mutation set PMID:12140549
- YOR055W: null, systematic mutation set PMID:12140549
- YOR015W: null, systematic mutation set PMID:12140549
- SNR77: null, classical genetics PMID:10024243
- MRPL6 (mitochondrial 54S ribosomal protein uL6m MRPL6): null, systematic mutation set PMID:12140549
- ALY1: null, classical genetics PMID:10375630; null, systematic mutation set PMID:12140549
- ITR2: null, systematic mutation set PMID:12140549
- SNR51: null, classical genetics PMID:10024243
- YGR121W-A: null, systematic mutation set PMID:16510898
- IDH1: null, systematic mutation set PMID:12140549
- UBP9: null, systematic mutation set PMID:12140549
- BIK1: null, systematic mutation set PMID:12140549
- ARO2: null, systematic mutation set PMID:12140549
- SHM2: null, classical genetics PMID:8132653; null, systematic mutation set PMID:12140549
- MON2: null, systematic mutation set PMID:12140549
- ATG18: null, homozygous diploid, systematic mutation set PMID:11470404; null, systematic mutation set PMID:12140549
- MGT1: null, classical genetics PMID:2065659; null, systematic mutation set PMID:12140549
- PIG2: null, classical genetics PMID:9046081; null, systematic mutation set PMID:12140549
- CHS5: null, classical genetics PMID:9111317; null, systematic mutation set PMID:12140549
- SAC6 (fimbrin): null, systematic mutation set PMID:12140549
- PGM2: null, systematic mutation set PMID:12140549
- TAF14: null, systematic mutation set PMID:12140549
- RXT2: null, systematic mutation set PMID:12140549
- YNL089C: null, systematic mutation set PMID:12140549
- RPN4: null, systematic mutation set PMID:12140549
- SET6: null, systematic mutation set PMID:12140549
- PHO13: null, systematic mutation set PMID:12140549
- IRC2: null, systematic mutation set PMID:12140549
- LDB19: null, classical genetics PMID:9559547; null, systematic mutation set PMID:12140549
- YHR130C: null, systematic mutation set PMID:12140549
- YGR259C: null, systematic mutation set PMID:12140549
- PMS1: null, systematic mutation set PMID:12140549
- ARF3: null, systematic mutation set PMID:12140549
- EUC1: null, systematic mutation set PMID:12140549
- GEA1: null, systematic mutation set PMID:12140549
- SPO75: null, homozygous diploid, systematic mutation set PMID:11470404; null, systematic mutation set PMID:12140549
- VPS65: null, systematic mutation set PMID:12140549
- CYK3: null, classical genetics PMID:10959846; null, systematic mutation set PMID:12140549
- PEP12: null, systematic mutation set PMID:12140549; null, systematic mutation set PMID:20413493
- ARO9: null, systematic mutation set PMID:12140549
- PXL1: null, classical genetics PMID:10375630; null, systematic mutation set PMID:12140549
- YDR220C: null, homozygous diploid, systematic mutation set PMID:11470404; null, systematic mutation set PMID:12140549
- MNN9: null, systematic mutation set PMID:12140549
- HUA2 (Hua2p): null, systematic mutation set PMID:12140549
- YDR340W: null, systematic mutation set PMID:12140549
- SNR17A: null, classical genetics PMID:3308452
- YIL012W (uncharacterized protein): null, systematic mutation set PMID:12140549
- FTH1: null, classical genetics PMID:10407271; null, systematic mutation set PMID:12140549
- IST1: null, systematic mutation set PMID:12140549
- MPC1: null, systematic mutation set PMID:12140549
- MDE1: null, systematic mutation set PMID:12140549
- YOR170W: null, systematic mutation set PMID:12140549
- BDF1: null, systematic mutation set PMID:12140549
- BIL1: null, systematic mutation set PMID:12140549
- MET1: null, systematic mutation set PMID:12140549
- YPT52: null, systematic mutation set PMID:12140549
- YNCE0029C: null, systematic mutation set PMID:24453985
- RRP6: null, systematic mutation set PMID:12140549
- TCO89: null, systematic mutation set PMID:12140549
- YBR226C: null, systematic mutation set PMID:12140549
- SPO11: null, systematic mutation set PMID:12140549
- SOL4: null, systematic mutation set PMID:12140549
- VMA10: null, classical genetics PMID:7775427
- YLR041W: null, systematic mutation set PMID:12140549
- YER186C: null, systematic mutation set PMID:12140549
- SRP14: null, systematic mutation set PMID:20413493
- IVY1: null, systematic mutation set PMID:12140549
- ARO80: null, classical genetics PMID:11353088; null, systematic mutation set PMID:12140549
- YAL067W-A: null, systematic mutation set PMID:16510898
- SNR74: null, classical genetics PMID:10024243
- RSM23: null, classical genetics PMID:10029993; null, systematic mutation set PMID:12140549
- TML25: null, systematic mutation set PMID:12140549
- GIC1: null, systematic mutation set PMID:12140549
- HAM1: null, systematic mutation set PMID:12140549
- YNCM0033C: null, systematic mutation set PMID:24453985
- RKM2: null, systematic mutation set PMID:12140549
- CAF16: null, systematic mutation set PMID:12140549; null, classical genetics PMID:16275785
- YGR022C: null, systematic mutation set PMID:12140549
- RAD24: null, systematic mutation set PMID:12140549
- THI72: null, systematic mutation set PMID:12140549
- YLL044W: null, systematic mutation set PMID:12140549
- ADY2: null, homozygous diploid, systematic mutation set PMID:11470404; null, systematic mutation set PMID:12140549
- AVL9: null, systematic mutation set PMID:12140549
- DFG10: null, systematic mutation set PMID:12140549
- FLC3: null, systematic mutation set PMID:12140549; null, classical genetics PMID:12489128; null, classical genetics PMID:16717099
- TBS1: null, classical genetics PMID:11353088; null, systematic mutation set PMID:12140549
- YNCP0004C: null, systematic mutation set PMID:24453985
- CHP1: null, systematic mutation set PMID:12140549
- HOS3: null, systematic mutation set PMID:12140549
- YOR345C: null, systematic mutation set PMID:12140549
- YLR419W: null, classical genetics PMID:10077188
- KTR5: null, classical genetics PMID:9090056; null, systematic mutation set PMID:12140549
- RRN10: null, systematic mutation set PMID:12140549
- SIR4: null, systematic mutation set PMID:12140549
- ATF2: null, systematic mutation set PMID:12140549
- YMR119W-A: null, systematic mutation set PMID:12140549
- RCI37 (Rci37p): null, systematic mutation set PMID:12140549
- HSP26: null, systematic mutation set PMID:12140549
- YSY6: null, systematic mutation set PMID:12140549
- YNCM0009C: null, systematic mutation set PMID:24453985
- YLR112W: null, systematic mutation set PMID:12140549
- EFM3: null, systematic mutation set PMID:12140549
- PEX18: null, systematic mutation set PMID:12140549
- KCH1: null, systematic mutation set PMID:12140549
- MDM38: null, classical genetics PMID:9090058; null, systematic mutation set PMID:12140549
- TOM6: null, classical genetics PMID:8344244; null, systematic mutation set PMID:12140549
- GAL83: null, systematic mutation set PMID:12140549
- STB2: null, systematic mutation set PMID:12140549
- FET3 (ferroxidase FET3): null, systematic mutation set PMID:12140549
- YNR025C: null, systematic mutation set PMID:12140549
- DDR48: null, systematic mutation set PMID:12140549
- YPR071W: null, systematic mutation set PMID:12140549
- FCY21: null, systematic mutation set PMID:12140549
- YHB1: null, systematic mutation set PMID:12140549
- YCR099C: null, systematic mutation set PMID:12140549
- YLR030W: null, homozygous diploid, systematic mutation set PMID:11470404; null, systematic mutation set PMID:12140549
- YDR010C: null, systematic mutation set PMID:12140549
- RPS24A: null, systematic mutation set PMID:12140549
- MSI1: null, classical genetics PMID:9927445; null, homozygous diploid, systematic mutation set PMID:11470404; null, systematic mutation set PMID:12140549
- PLB3: null, systematic mutation set PMID:12140549
- FUN19: null, classical genetics PMID:1583694; null, systematic mutation set PMID:12140549
- KIP1: null, systematic mutation set PMID:12140549
- YPL119C-A: null, systematic mutation set PMID:16510898
- YML083C (uncharacterized protein): null, homozygous diploid, systematic mutation set PMID:11470404; null, systematic mutation set PMID:12140549
- SIT4: null, systematic mutation set PMID:12140549
- RFU1: null, systematic mutation set PMID:12140549
- YUR1: null, systematic mutation set PMID:12140549
- REC104: null, systematic mutation set PMID:12140549
- FUM1: null, systematic mutation set PMID:12140549
- YMR099C: null, systematic mutation set PMID:12140549
- SHE2: null, systematic mutation set PMID:12140549
- TAT2: null, classical genetics PMID:7523855; null, systematic mutation set PMID:12140549
- HIF1 (Hif1p): null, classical genetics PMID:14761951
- CWP2: null, systematic mutation set PMID:12140549
- MYG1 (Myg1p): null, systematic mutation set PMID:12140549
- ERS1 (cystinosin-like protein ERS1): null, classical genetics PMID:2186379; null, systematic mutation set PMID:12140549
- NAT4: null, systematic mutation set PMID:12140549; null, classical genetics PMID:12915400
- YML057C-A: null, systematic mutation set PMID:12140549
- SNR48: null, classical genetics PMID:10024243
- YML082W: null, systematic mutation set PMID:12140549
- LEA1: null, systematic mutation set PMID:12140549; null, systematic mutation set PMID:20413493
- PCL6: null, systematic mutation set PMID:12140549
- SLY41: null, systematic mutation set PMID:12140549
- MOT3: null, systematic mutation set PMID:12140549
- YCR102C: null, systematic mutation set PMID:12140549
- NHX1: null, systematic mutation set PMID:12140549; null, classical genetics PMID:16879429
- PIG1 (protein phosphatase regulator PIG1): null, classical genetics PMID:9046081; null, systematic mutation set PMID:12140549
- YGL041C-B: null, systematic mutation set PMID:16510898
- CSM4: null, homozygous diploid, systematic mutation set PMID:11470404; null, systematic mutation set PMID:12140549
- YGR201C: null, systematic mutation set PMID:12140549
- HST1: null, systematic mutation set PMID:12140549
- YNCG0009C: null, systematic mutation set PMID:24453985
- TOF2 (Tof2p): null, classical genetics PMID:10028183; null, classical genetics PMID:10375630; null, systematic mutation set PMID:12140549
- CHS6: null, systematic mutation set PMID:12140549
- GUT1: null, systematic mutation set PMID:12140549
- YGL149W: null, systematic mutation set PMID:12140549
- MRPL50: null, systematic mutation set PMID:12140549
- GPM2: null, systematic mutation set PMID:12140549
- YGL262W: null, systematic mutation set PMID:12140549
- BCL1: null, classical genetics PMID:10649453; null, systematic mutation set PMID:12140549
- BUD6: null, systematic mutation set PMID:12140549
- ARR3: null, systematic mutation set PMID:12140549
- RPL21B: null, systematic mutation set PMID:12140549
- OPI9: null, systematic mutation set PMID:12140549
- PRR2: null, homozygous diploid, systematic mutation set PMID:11470404; null, systematic mutation set PMID:12140549
- HMI1: null, classical genetics PMID:10077188; null, systematic mutation set PMID:12140549
- YIR020C (uncharacterized protein): null, systematic mutation set PMID:12140549
- BUB2: null, systematic mutation set PMID:12140549
- YLR326W: null, systematic mutation set PMID:12140549
- YNCI0009W: null, systematic mutation set PMID:24453985
- CLG1: null, classical genetics PMID:8212900; null, homozygous diploid, systematic mutation set PMID:11470404; null, systematic mutation set PMID:12140549
- REG1: null, classical genetics PMID:8649403; null, systematic mutation set PMID:12140549
- MF(ALPHA)1 (Mf(Alpha)1p): null, systematic mutation set PMID:12140549
- ATX2: null, systematic mutation set PMID:12140549
- CPP1: null, systematic mutation set PMID:12140549
- MLP2: null, systematic mutation set PMID:12140549
- YER010C: null, systematic mutation set PMID:12140549
- YNCK0016W: null, systematic mutation set PMID:24453985
- RQC1: null, systematic mutation set PMID:12140549
- YNL190W: null, systematic mutation set PMID:12140549
- FMP30: null, systematic mutation set PMID:12140549
- ERP1: null, systematic mutation set PMID:12140549
- RFM1: null, homozygous diploid, systematic mutation set PMID:11470404; null, systematic mutation set PMID:12140549
- HTA1: null, systematic mutation set PMID:12140549
- YNR061C: null, systematic mutation set PMID:12140549
- CVM1: null, systematic mutation set PMID:12140549
- AGP3: null, systematic mutation set PMID:12140549
- SPO1: null, systematic mutation set PMID:12140549
- AYT1: null, systematic mutation set PMID:12140549
- SMN1: null, homozygous diploid, systematic mutation set PMID:11470404; null, systematic mutation set PMID:12140549
- NFU1: null, systematic mutation set PMID:12140549
- OSW1: null, homozygous diploid, systematic mutation set PMID:11470404; null, systematic mutation set PMID:12140549
- ESC2: null, systematic mutation set PMID:12140549; null, classical genetics PMID:19158388
- DAL3: null, classical genetics PMID:3915539; null, systematic mutation set PMID:12140549
- FUN12 (translation initiation factor eIF5B): null, classical genetics PMID:11438647; null, systematic mutation set PMID:12140549
- YMR306C-A: null, systematic mutation set PMID:12140549
- PMP1: null, systematic mutation set PMID:12140549
- RSR1: null, systematic mutation set PMID:12140549
- YBR224W: null, systematic mutation set PMID:12140549
- AIM14: null, systematic mutation set PMID:12140549
- ALD4: null, systematic mutation set PMID:12140549
- EMC5: null, systematic mutation set PMID:12140549
- YOP1: null, systematic mutation set PMID:12140549
- UBX2: null, systematic mutation set PMID:12140549
- YLR349W: null, systematic mutation set PMID:12140549
- PDR16: null, classical genetics PMID:10953080; null, systematic mutation set PMID:12140549
- FZO1: null, systematic mutation set PMID:12140549
- GLC3: null, systematic mutation set PMID:12140549
- SDH3: null, classical genetics, viable with poor growth when URA3 is deleted, but not when prototrophic for uracil PMID:29632376
- SEC5: reduction of function, classical genetics PMID:29632376
- UPC2: null, classical genetics PMID:11353088; null, systematic mutation set PMID:12140549
- YML003W: null, systematic mutation set PMID:12140549
- VSB1: null, systematic mutation set PMID:12140549
- HIM1: null, homozygous diploid, systematic mutation set PMID:11470404; null, systematic mutation set PMID:12140549
- PDR5 (ATP-binding cassette multidrug transporter PDR5): null, systematic mutation set PMID:12140549; null, classical genetics, Strain with pdr5-Δ exhibits growth identical to WT PMID:38548891
- AQR1 (Aqr1p): null, systematic mutation set PMID:12140549
- POM152: null, systematic mutation set PMID:12140549
- YLR334C: null, systematic mutation set PMID:12140549
- FIT3: null, systematic mutation set PMID:12140549
- RGA1: null, systematic mutation set PMID:12140549
- TRM7: null, systematic mutation set PMID:12140549
- QDR1: null, systematic mutation set PMID:12140549
- RAD52: null, systematic mutation set PMID:12140549
- RNH70: null, classical genetics PMID:10716935
- SKG1: null, systematic mutation set PMID:12140549; null, classical genetics PMID:11274415
- YBL044W: null, systematic mutation set PMID:12140549
- TIM18: null, systematic mutation set PMID:12140549
- OMA1 (metalloendopeptidase): null, classical genetics PMID:10375630; null, systematic mutation set PMID:12140549
- VPS28: null, systematic mutation set PMID:12140549
- DUS4: null, systematic mutation set PMID:12140549
- QCR9: null, systematic mutation set PMID:12140549
- INA1: null, systematic mutation set PMID:12140549
- SNR37: null, classical genetics PMID:9160748
- RMD1: null, systematic mutation set PMID:12140549
- YIM2: null, systematic mutation set PMID:12140549
- SYT1: null, systematic mutation set PMID:12140549
- YOR314W: null, systematic mutation set PMID:12140549
- LDO45: null, homozygous diploid, systematic mutation set PMID:11470404; null, systematic mutation set PMID:12140549
- DSS1 (exoribonuclease II): null, systematic mutation set PMID:12140549
- MIC10 (Mic10p): null, systematic mutation set PMID:16510898
- APA2: null, systematic mutation set PMID:12140549
- CUE3: null, systematic mutation set PMID:12140549
- TAN1 (putative tRNA acetyltransferase): null, systematic mutation set PMID:12140549
- PSD2: null, systematic mutation set PMID:12140549
- YLR297W: null, systematic mutation set PMID:12140549
- FKH2: null, classical genetics PMID:10747051; null, systematic mutation set PMID:12140549
- YNCD0015C: null, systematic mutation set PMID:24453985
- CUB1: null, systematic mutation set PMID:12140549
- PBP1: null, systematic mutation set PMID:12140549
- ALD5: null, systematic mutation set PMID:12140549
- NBP2: null, systematic mutation set PMID:12140549
- YFR057W: null, systematic mutation set PMID:12140549
- GPP2: null, systematic mutation set PMID:12140549
- YPL080C: null, systematic mutation set PMID:12140549
- FYV4: null, systematic mutation set PMID:12140549
- ATP12: null, systematic mutation set PMID:12140549
- SSY5: null, classical genetics PMID:11154269; null, classical genetics, non-essential when prototrophic for leucine (LEU2) but essential when deficient in leucine biosynthe PMID:29632376
- RAD57: null, systematic mutation set PMID:12140549
- IMA5 (oligo-1,6-glucosidase IMA5): null, systematic mutation set PMID:12140549
- SSS1 (translocon subunit SSS1): reduction of function, classical genetics PMID:21355855
- EFM6: null, systematic mutation set PMID:12140549
- YNCN0017W: null, systematic mutation set PMID:24453985
- RGC1: null, systematic mutation set PMID:12140549
- YER158C: null, systematic mutation set PMID:12140549
- RTG1: null, systematic mutation set PMID:12140549
- YPT53: null, systematic mutation set PMID:12140549
- SNR66: null, classical genetics PMID:10024243
- YLR296W: null, systematic mutation set PMID:12140549
- SSU1: null, systematic mutation set PMID:12140549
- STB4: null, classical genetics PMID:11353088; null, systematic mutation set PMID:12140549
- SAM1: null, systematic mutation set PMID:12140549
- TCA17: null, systematic mutation set PMID:12140549; null, classical genetics PMID:19416478
- GPX2: null, systematic mutation set PMID:12140549
- HEM14 (oxygen-dependent protoporphyrinogen oxidase): null, systematic mutation set PMID:12140549
- YDR401W: null, systematic mutation set PMID:12140549
- SEC22: null, systematic mutation set PMID:12140549
- YJR096W: null, classical genetics PMID:11306085; null, systematic mutation set PMID:12140549
- YNCJ0019C: null, systematic mutation set PMID:24453985
- MRS4: null, systematic mutation set PMID:12140549
- REI1: null, systematic mutation set PMID:12140549; null, classical genetics PMID:16648468
- MET5: null, systematic mutation set PMID:12140549
- GAL2: null, systematic mutation set PMID:12140549
- HIT1: null, homozygous diploid, systematic mutation set PMID:11470404; null, systematic mutation set PMID:12140549
- ATG13: null, systematic mutation set PMID:12140549
- YFR012W-A: null, systematic mutation set PMID:16510898
- EHD3: null, classical genetics PMID:11447599; null, heterozygous diploid PMID:11447599; null, homozygous diploid PMID:11447599; 1 more
- SOD1: null, systematic mutation set PMID:12140549
- ARP1: null, systematic mutation set PMID:12140549
- YCL023C: null, systematic mutation set PMID:12140549
- SSD1: null, systematic mutation set PMID:12140549
- YAL004W: null, systematic mutation set PMID:12140549
- MFA2: null, classical genetics PMID:3285180; null, systematic mutation set PMID:12140549
- ROG3: null, systematic mutation set PMID:12140549
- HOT13: null, systematic mutation set PMID:12140549
- PIR3: null, systematic mutation set PMID:12140549
- PSH1: null, systematic mutation set PMID:12140549
- CPR8 (peptidylprolyl isomerase family protein CPR8): null, classical genetics PMID:9371805; null, systematic mutation set PMID:12140549
- SUF17: null, systematic mutation set PMID:24453985
- SPT10: null, systematic mutation set PMID:12140549
- SCS7: null, classical genetics PMID:9559540; null, systematic mutation set PMID:12140549
- YNCN0009W: null, systematic mutation set PMID:24453985
- YPQ2: null, systematic mutation set PMID:12140549
- YLR374C: null, systematic mutation set PMID:12140549
- YNCE0022C: null, systematic mutation set PMID:24453985
- YLR125W: null, classical genetics PMID:11054824; null, systematic mutation set PMID:12140549
- YGR182C: null, systematic mutation set PMID:12140549
- MRS1 (Mrs1p): null, systematic mutation set PMID:12140549
- MIN4: null, systematic mutation set PMID:16510898
- SNZ2: null, systematic mutation set PMID:12140549
- FLP1: null, classical genetics PMID:6286142
- IRS4: null, homozygous diploid, systematic mutation set PMID:11470404; null, classical genetics PMID:10375630; null, systematic mutation set PMID:12140549
- DDE1 (Dde1p): null, systematic mutation set PMID:12140549
- FYV5: null, systematic mutation set PMID:12140549
- YKL063C: null, systematic mutation set PMID:12140549
- BUR2: null, systematic mutation set PMID:12140549
- MEI4: null, systematic mutation set PMID:12140549
- YDL062W: null, systematic mutation set PMID:12140549
- RPL31A: null, systematic mutation set PMID:12140549
- AMK1: null, systematic mutation set PMID:16510898
- CIN4: null, systematic mutation set PMID:12140549
- YLR415C (uncharacterized protein): null, homozygous diploid, systematic mutation set PMID:11470404; null, systematic mutation set PMID:12140549
- ARI1: null, systematic mutation set PMID:12140549
- YKL136W: null, systematic mutation set PMID:12140549
- GIN4: null, systematic mutation set PMID:12140549
- CSI2: null, systematic mutation set PMID:12140549
- CYT2: null, systematic mutation set PMID:12140549
- MDV1: null, systematic mutation set PMID:12140549
- NPC2: null, systematic mutation set PMID:12140549; null, classical genetics PMID:16278452
- TRP2: null, systematic mutation set PMID:12140549
- YDL026W: null, systematic mutation set PMID:12140549
- YNCL0001W: null, systematic mutation set PMID:24453985
- SNR75: null, classical genetics PMID:10024243
- CDC73: null, systematic mutation set PMID:12140549
- TUF1: null, systematic mutation set PMID:12140549
- MLO127: null, classical genetics, YPD PMID:9301024
- TUL1: null, classical genetics PMID:10095102; null, systematic mutation set PMID:12140549
- IRC22: null, systematic mutation set PMID:12140549
- YIL059C: null, systematic mutation set PMID:12140549
- IAH1: null, systematic mutation set PMID:12140549
- IDP2: null, systematic mutation set PMID:12140549
- DYN1: null, systematic mutation set PMID:12140549
- YHR140W: null, systematic mutation set PMID:12140549
- MSS18: null, systematic mutation set PMID:12140549
- PTC4: null, systematic mutation set PMID:12140549
- CHD1: null, classical genetics PMID:10090725; null, systematic mutation set PMID:12140549
- TRM2: null, systematic mutation set PMID:12140549
- COX17: null, systematic mutation set PMID:12140549
- IST2: null, systematic mutation set PMID:12140549
- PET117: null, systematic mutation set PMID:12140549
- YOL150C: null, systematic mutation set PMID:12140549
- FES1: null, systematic mutation set PMID:12140549
- ISY1: null, classical genetics PMID:10094305; null, classical genetics PMID:11018040; null, systematic mutation set PMID:12140549
- RRT12: null, homozygous diploid, systematic mutation set PMID:11470404; null, systematic mutation set PMID:12140549
- TYR1: null, systematic mutation set PMID:12140549
- YOL014W: null, systematic mutation set PMID:12140549
- OST6: null, systematic mutation set PMID:12140549
- SNR32: null, classical genetics PMID:9160748
- MDM32: null, systematic mutation set PMID:12140549
- IMD4: null, systematic mutation set PMID:12140549; null, classical genetics PMID:12746440
- RTT107: null, systematic mutation set PMID:12140549; null, classical genetics PMID:17094803
- YNL011C: null, systematic mutation set PMID:12140549
- MRPL32: null, systematic mutation set PMID:12140549
- HAP5: null, systematic mutation set PMID:12140549
- EMI1: null, systematic mutation set PMID:12140549
- RPS22B: null, systematic mutation set PMID:12140549
- MTG1: null, systematic mutation set PMID:12140549; null, classical genetics PMID:12808030
- ATG39: null, homozygous diploid, systematic mutation set PMID:11470404; null, systematic mutation set PMID:12140549
- NIT2: null, systematic mutation set PMID:12140549
- ECM38: null, systematic mutation set PMID:12140549
- TPA1: null, systematic mutation set PMID:12140549
- PYC2 (pyruvate carboxylase 2): null, classical genetics PMID:1921979; null, classical genetics PMID:11082192; null, systematic mutation set PMID:12140549
- VMA21: null, systematic mutation set PMID:12140549
- SUR7: null, systematic mutation set PMID:12140549
- LOT5: null, systematic mutation set PMID:12140549
- MRPL35 (mitochondrial 54S ribosomal protein mL38 MRPL35): null, systematic mutation set PMID:12140549
- MPT5: null, classical genetics PMID:17172436
- RRT13: null, systematic mutation set PMID:12140549
- YCK2: null, systematic mutation set PMID:12140549
- RTN2: null, systematic mutation set PMID:12140549; null, classical genetics PMID:16469703
- NCR1: null, systematic mutation set PMID:12140549; null, classical genetics PMID:14970192
- AIM17 (Aim17p): null, systematic mutation set PMID:12140549
- YFH1: null, classical genetics PMID:9241271
- GTS1: null, systematic mutation set PMID:12140549; null, classical genetics PMID:17449140
- PXA2: null, systematic mutation set PMID:12140549
- SPO74: null, homozygous diploid, systematic mutation set PMID:11470404; null, systematic mutation set PMID:12140549
- MLP1: null, systematic mutation set PMID:12140549
- SDH2: null, systematic mutation set PMID:12140549
- CMS1: null, systematic mutation set PMID:12140549
- YER053C-A: null, systematic mutation set PMID:16510898
- PRY3: null, systematic mutation set PMID:12140549
- TSL1: null, classical genetics PMID:9837904; null, systematic mutation set PMID:12140549
- ADH3: null, classical genetics PMID:2943982; null, systematic mutation set PMID:12140549
- ABZ2: null, systematic mutation set PMID:12140549
- RML2: null, systematic mutation set PMID:12140549
- FRE6 (putative ferric-chelate reductase): null, classical genetics PMID:11113969; null, systematic mutation set PMID:12140549; null, classical genetics PMID:17681937
- YNCL0038W: null, systematic mutation set PMID:24453985
- YOR325W: null, systematic mutation set PMID:12140549
- PUS5: null, systematic mutation set PMID:12140549
- DCV1: null, homozygous diploid, systematic mutation set PMID:11470404; null, systematic mutation set PMID:12140549
- LDB18: null, classical genetics PMID:11113969; null, systematic mutation set PMID:12140549
- DET1: null, systematic mutation set PMID:12140549
- ABZ1: null, systematic mutation set PMID:12140549
- CKI1: null, classical genetics PMID:2536698; null, systematic mutation set PMID:12140549
- YIP4 (Yip4p): null, systematic mutation set PMID:12140549
- OXR1 (Oxr1p): null, classical genetics PMID:11114193; null, systematic mutation set PMID:12140549
- HOI1: null, systematic mutation set PMID:12140549
- MFM1: null, systematic mutation set PMID:12140549
- GCS1: null, systematic mutation set PMID:12140549
- PHO90: null, systematic mutation set PMID:12140549; null, systematic mutation set PMID:20413493
- RTT101: null, large-scale survey PMID:11779788; null, systematic mutation set PMID:12140549; null, classical genetics PMID:12676951
- COG7: null, systematic mutation set PMID:12140549
- SUF1: null, systematic mutation set PMID:24453985
- YDR239C: null, systematic mutation set PMID:12140549
- NAM2: null, systematic mutation set PMID:12140549
- GYP5: null, systematic mutation set PMID:12140549
- YNCG0029C: null, systematic mutation set PMID:24453985
- CBT1: null, classical genetics PMID:9339340; null, systematic mutation set PMID:12140549
- RSA3: null, systematic mutation set PMID:12140549
- SFA1: null, systematic mutation set PMID:12140549
- TAE1: null, systematic mutation set PMID:12140549
- LPL1: null, systematic mutation set PMID:12140549
- YNL046W: null, systematic mutation set PMID:12140549
- BCS1: null, systematic mutation set PMID:12140549
- SPS1: null, systematic mutation set PMID:12140549
- YPL229W: null, systematic mutation set PMID:12140549
- YNL234W: null, systematic mutation set PMID:12140549
- RMI1: null, systematic mutation set PMID:12140549
- MIC60: null, classical genetics PMID:10375630; null, systematic mutation set PMID:12140549
- TYC1 (Tyc1p): null, systematic mutation set PMID:16510898; null, classical genetics PMID:29883473
- KTI12: null, classical genetics PMID:8065362; null, systematic mutation set PMID:12140549
- GEP4: null, systematic mutation set PMID:12140549
- PCL8: null, systematic mutation set PMID:12140549
- GCN20: null, systematic mutation set PMID:12140549
- YJL077W-B: null, systematic mutation set PMID:16510898
- YJL007C: null, systematic mutation set PMID:12140549
- MNN2: null, systematic mutation set PMID:12140549
- SVP26: null, systematic mutation set PMID:12140549; null, classical genetics PMID:11274415
- BUD8: null, systematic mutation set PMID:12140549
- YLL006W-A: null, systematic mutation set PMID:16510898
- YNCC0008W: null, systematic mutation set PMID:24453985
- AVT5: null, systematic mutation set PMID:12140549
- LAC1: null, classical genetics PMID:10198056; null, systematic mutation set PMID:12140549
- FBP1: null, systematic mutation set PMID:12140549; null, classical genetics PMID:16199065
